# Inh L5-6 PVALB SST CRHR2 - Brain

Organism: Homo sapiens
Source: Enrichr library HuBMAP ASCTplusB augmented 2022
Set type: marker genes of a cell type
Resource: https://hubmapconsortium.github.io/ccf-asct-reporter/

Genes (103):
TECTA, NCAN, PTPRB, LANCL1, PSD2, SH3BGRL2, QTMAN, CALM1, NLGN3, ERG, CPE, IGIP, EHD3, KCNAB1, FAM171B, MBNL2, MAP6, ABCG2, SCG5, HPGD, HIGD1B, DIO2, SCG3, PPM1L, GABARAPL1,
EDNRB, KCNN3, IL17D, SYNPO2, MAPK4, FAXDC2, CHN1, DBX2, C14orf132, WASF3, ADGRL4, DCLK2, THBS4, ITM2A, CHRNB2, RFX4, GNA14, PLAC9, PKP4, APOLD1, SPX, FGF1, ADD3, CAVIN2, DAAM2,
C1orf115, PPM1H, EPHB1, ADCYAP1R1, CLASP2, PAMR1, GALNT15, ABAT, ABCB1, APCDD1, TRIL, SPON1, TEK, CSPG5, DNAJC15, TM4SF18, KIF1B, PLSCR4, ITIH5, LIMS2, CAB39L, S1PR1, SECISBP2L, ADGRF5, SYNPO,
VWF, CCDC3, CASTOR3P, EIF4E3, RGS5, COX7A1, FAM162B, MYCT1, HSPB8, SORCS2, LRRC55, BCL2L2, CLDN10, DOCK9, ALDH6A1, CLEC14A, GALNT8, JCAD, CCDC85A, MRAS, SELENOP, PRKACB, RERGL, RUFY3, CDH20,
PLXNC1, DISP3, CNTFR
